Organism: Homo sapiens
Source: DoRothEA, low-confidence levels D and E
Confidence scale: A (highest, curated) to E (lowest, predicted from motifs or co-expression)

Confidence E, positive mode of regulation (473):
ABCA3 ABI2 ADCY2 ADCY5 ADD1 ADGRA3 ADORA1 AGAP1 AIF1L AKAP6 AKT3 AMFR AMIGO1 ANK2 ANKS1B AP2B1 APBB1 APLP1 APP AQP4 AQP5 ARHGAP23 ARHGAP24 ARHGAP35 ARHGAP44
ARHGEF25 ASB1 ASB2 ASPHD1 ASPNAT ASTN1 ASTN2 ATP1A2 ATP9A ATRNL1 AUTS2 B3GNT9 B4GAT1 BACE1 BCAN BIRC7 BMP7 C1orf198 C22orf39 CA11 CACNA2D1 CADM1 CADM2 CADM4 CALM2
CAMK1 CAMK1G CAMK2A CAMKV CAND2 CASKIN1 CAVIN1 CBX6 CBX7 CCDC136 CCDC92 CD99L2 CDC42BPA CDH2 CDH4 CDK14 CDKL2 CELSR2 CEMIP CETN2 CHL1 CHMP3 CHN1 CHST10 CHST14
CIMAP3 CLU CMTM4 CNN1 CNNM1 CNP CNTFR CNTN2 CNTN3 COBL COL11A1 COL4A5 COL4A6 COL8A1 CPED1 CPNE6 CRACD CRTAP CRTC3 CSPG5 CTNNA2 CTNND2 CTTNBP2 CTXN1 CTXND1
CYB5D2 CYP46A1 CYTH3 DAAM2 DACT3 DAG1 DCLK2 DDR1 DENND1A DIP2C DKK3 DLG2 DLGAP2 DMD DMWD DNAAF9 DNAJC18 DNAJC6 DOCK1 DOCK10 DRC11 DSTYK DTNA DTX3 DYNC1I1
ELAVL3 EML1 ENPP5 EPB41L2 EPHX4 EXTL3 FAIM2 FAM149A FAM168A FAM168B FAM171A1 FAM171B FAM20B FAM241B FAXC FEZ1 FEZ2 FHOD3 FILIP1 FLNA FMN2 FNBP1 FRAS1 FRRS1L FRY
FXYD6 FYCO1 FZD3 FZD7 GABRB3 GAL3ST3 GALM GMPR GNA12 GNAI1 GNAO1 GNAZ GNB5 GPC4 GPM6A GPM6B GPR137B GPR158 GPR161 GPR176 GPR27 GPRASP2 GPRC5B GRB14 GRID1
GRIK2 GRIK5 GRM3 HCN1 HEPACAM HHAT HINT3 HTRA1 IDS IFT22 IGSF11 IL17RD INPP5A INSYN1 IP6K1 IQSEC1 ITGA9 ITGB8 ITIH5 ITM2C ITPK1 JAM3 JAZF1 JCAD JPH2
JPH4 KANK2 KCNAB1 KCND3 KCNMA1 KCNN1 KCTD1 KCTD16 KCTD2 KIAA1549L KIAA1614 KIF13B KIF1A KIF26B KIF3C KIF5C KLF7 KLHL23 KRT19 LARGE1 LDB3 LGI2 LGI3 LGR4 LIMCH1
LMO3 LMO4 LNP1 LRRC43 LYPD6 MAF1 MAGI2 MAOB MAP1A MAP2 MAP4 MAP6 MAP9 MAPK4 MAPK8IP1 MARK1 MARVELD1 MCOLN3 MECP2 MED29 MEGF10 MEGF8 MEIS2 METTL24 MICU1
MKX MLF1 MPDZ MPP2 MRAS MRO MSRB3 MST1 MTCL2 MTURN MVB12B MXRA7 MYH10 MYH11 MYL9 MYOCD MYRIP NACAD NACC2 NALCN NAP1L3 NBEA NCAM1 NCK2 NCS1
NDFIP1 NDN NDST1 NECAB2 NFASC NKAIN2 NMNAT2 NMNAT3 NPAS3 NPHP1 NPNT NPTN NPTXR NRG3 NTN1 NUDT11 OAT OBSL1 OGDHL OLFML2A P3H2 PALM PAM PARD3B PARVA
PCIF1 PCLO PCP4 PCSK2 PCYT1B PDE1A PDE6B PEG10 PFN2 PKNOX2 PLAAT3 PLEKHA2 PLEKHB1 PLP1 PMEPA1 PNCK PNMA1 PNMA8A POPDC1 POPDC3 PPARG PPP1R9A PPP2R2C PPP3CB PPP4R4
PRDM11 PRICKLE2 PRKCA PRUNE2 PTPN21 PTPRF PTPRJ PTPRT RAB11FIP3 RAB3B RASGEF1A RASL12 RASSF8 RBFOX2 REEP1 RELN RGL1 RGS4 RGS9 RHBDF2 RHOBTB2 RIMS1 RIMS3 RIMS4 RIN2
RND2 RNF180 RNF216 ROR1 RPL39L RPS6KA6 RPTOR RUSC2 RYR2 SALL2 SCAMP5 SCCPDH SCD5 SCG5 SCMH1 SCN2B SCRN1 SDC3 SDK1 SEMA5A SEMA6D SEPTIN7 SERP2 SEZ6L2 SGCB
SGCD SH3BGRL SHC4 SHROOM3 SIMC1 SIPA1L1 SLAIN1 SLC12A2 SLC22A17 SLC23A2 SLC25A23 SLC34A2 SLC9A7 SLIT2 SLITRK2 SLMAP SMIM1 SMIM10 SMIM10L2A SNAP91 SNN SNPH SOBP SORBS2 SORCS1
SOSTDC1 SOWAHA SOX4 SPARCL1 SPTBN4 SRGAP3 ST3GAL3 STK33 STS SULF1 SULT4A1 SV2A SV2B SYNM SYNPO SYT11 TADA3 TCEAL1 TCEAL2 TCF3 TENM2 TENM3 TIMP2 TMEM132B TMEM178B
TMEM179 TMEM185A TMEM35A TMEM98 TNFRSF19 TNS1 TOX TSPAN5 TSPAN7 TSPAN9 TTC7B TTC8 TTC9 TTYH2 TUBA1A TUSC3 TYRO3 UBE2QL1 UCHL1 UGT8 UNC13C USP11 USP22 VAT1L VCL
VSNL1 VSTM4 WASF3 WDR1 WFDC2 WFS1 WLS WNK2 ZBTB47 ZC3H12B ZC3H7B ZCCHC18 ZHX2 ZMAT4 ZNF106 ZNF25 ZNF280B ZNF319 ZNF385B ZNF521 ZNF711 ZNF853 ZSWIM5

Transcription factor: ARNT2 (aryl hydrocarbon receptor nuclear translocator 2)
